microRNA set: oxidation-dependent protein catabolic process (GO:0070407)
Species: Homo sapiens
Database: miEAA, GO Annotations indirect mature

microRNAs (3):
hsa-miR-16-5p, hsa-miR-20a-3p, hsa-miR-26b-5p
